# cfa-miR-8805

Organism: Canis lupus familiaris
Source: miRDB v6.0
Method: targets predicted by MirTarget, scored from 50 to 100; a score above 80 is most likely real

Predicted targets, score 80 to 90 (56):
ADA2 ANKRA2 ANP32E AP1G1 ATRX B3GALT2 BMAL2 CD36 CDH5 CGN CMKLR1 COQ3 DDN DNAJC25 DNAJC6 ENY2 ESCO1 ETV6 FAM13A FSD1L GLT6D3 GLUL GNAI3 HPSE2 ITPRIPL1
KCND1 KMT5B LIX1 LRRC4C LYG2 MCM3 MICOS10 MIER3 MTMR3 NAV1 NIPA1 PGM2 PTGR3 RAB11FIP2 RFC1 RPRD1B RRH RRM2B SLC39A9 SYNPR SYT6 TMEM59 TP53INP2 TXLNG USP27X
VANGL1 ZBTB43 ZCCHC8 ZNF385D ZNF454 ZNF518B

Predicted targets, score 90 to 100 (17):
- LOC608913 (zinc finger protein 883-like)
- CNTN4 (contactin 4)
- TLCD3A (TLC domain containing 3A)
- IPO11 (importin 11)
- HSP90B1 (heat shock protein 90 beta family member 1)
- CXCL8 (C-X-C motif chemokine ligand 8)
- ING2 (inhibitor of growth family member 2)
- ZNF132 (zinc finger protein 132)
- MIS18BP1 (MIS18 binding protein 1)
- C3AR1 (complement C3a receptor 1)
- STK10 (serine/threonine kinase 10)
- CFAP58 (cilia and flagella associated protein 58)
- ADAR (adenosine deaminase RNA specific)
- DENND10 (DENN domain containing 10)
- ROBO1 (roundabout guidance receptor 1)
- BCAT1 (branched chain amino acid transaminase 1)
- UBXN7 (UBX domain protein 7)

Transcript models since retired from RefSeq, score 80 or more (157):
XM_003434094, XM_003638770, XM_003640173, XM_005616023, XM_005617404, XM_005617470, XM_005618017, XM_005620078, XM_005620331, XM_005620339, XM_005620340, XM_005620341, XM_005623015, XM_005623018, XM_005623508, XM_005623887, XM_005624759, XM_005626026, XM_005626971, XM_005627992, XM_005628336, XM_005628857, XM_005629006, XM_005629490, XM_005629491,
XM_005629564, XM_005630639, XM_005630887, XM_005630888, XM_005630889, XM_005630890, XM_005630891, XM_005630892, XM_005630893, XM_005631099, XM_005631100, XM_005631101, XM_005631743, XM_005633260, XM_005633261, XM_005636163, XM_005636346, XM_005636888, XM_005638751, XM_005638752, XM_005640259, XM_005641515, XM_005641516, XM_005641560, XM_005641561,
XM_005641562, XM_005641565, XM_005641699, XM_014106278, XM_014106444, XM_014106578, XM_014106580, XM_014106581, XM_014106582, XM_014106583, XM_014106742, XM_014108013, XM_014108014, XM_014108391, XM_014108704, XM_014108706, XM_014108931, XM_014108932, XM_014108933, XM_014108934, XM_014108935, XM_014108936, XM_014108950, XM_014109084, XM_014109750,
XM_014109751, XM_014109752, XM_014109753, XM_014109754, XM_014109756, XM_014110290, XM_014110717, XM_014110718, XM_014110719, XM_014111698, XM_014111699, XM_014111701, XM_014111702, XM_014111894, XM_014111895, XM_014111896, XM_014111897, XM_014111898, XM_014113224, XM_014113611, XM_014113612, XM_014113707, XM_014113783, XM_014114233, XM_014114234,
XM_014114235, XM_014114236, XM_014114237, XM_014114238, XM_014114239, XM_014114240, XM_014114241, XM_014114469, XM_014114473, XM_014114475, XM_014114477, XM_014114478, XM_014114480, XM_014114481, XM_014114482, XM_014114483, XM_014114613, XM_014115880, XM_014116331, XM_014117612, XM_014117613, XM_014117619, XM_014117620, XM_014117898, XM_014118267,
XM_014118960, XM_014118961, XM_014118962, XM_014120518, XM_014120704, XM_014120706, XM_014120707, XM_014120708, XM_014121147, XM_014121148, XM_014121149, XM_014121158, XM_014121159, XM_014121375, XM_014121656, XM_014121657, XM_014121658, XM_014122325, XM_014122406, XM_014122407, XM_014122408, XM_534321, XM_536035, XM_536150, XM_537301,
XM_538105, XM_538459, XM_542298, XM_544814, XM_546967, XM_843488, XM_846431
